Organism: Homo sapiens
Source: Enrichr library Azimuth 2023
Set type: marker genes of a cell type
Resource: https://azimuth.hubmapconsortium.org/

Genes (9):
- CEACAM6 (CEA cell adhesion molecule 6)
- C16orf89 (chromosome 16 open reading frame 89)
- PIGR (polymeric immunoglobulin receptor)
- CYB5A (cytochrome b5 type A)
- SFTPB (surfactant protein B)
- CTSE (cathepsin E)
- ELAPOR1 (endosome-lysosome associated apoptosis and autophagy regulator 1)
- WFDC2 (WAP four-disulfide core domain 2)
- DSTN (destrin, actin depolymerizing factor)

Set: Lung v1-L1-Club
